Organism: Homo sapiens
Source: MSigDB 2026.2.Hs, GO biological process

Members (26):
ARG2, GATA3, HLA-E, IFNA2, IFNL1, IL17B, IL17RA, IL17RB, IL18, IL19, IL1RAP, IL20RA, IL20RB, IL33, IL4, IRF4, LEF1, LGALS9, LILRA5, PRKCZ, RARA, SPHK2, TNFRSF21, TNFSF4, TRAF3IP2,
TSLP

Gene list: GOBP_INTERLEUKIN_13_PRODUCTION
interleukin-13 production
Exact source: GO:0032616
